Organism: Homo sapiens
Source: Harmonizome dataset DisGeNET Gene-Disease Associations
Set type: disease
Association: gene-disease associations curated from genetic association studies
Measurement: genetic association by data aggregation from genome-wide association and other genetic association studies

Genes (10):
- TLR2 (toll like receptor 2)
- MMP9 (matrix metallopeptidase 9)
- CEL (carboxyl ester lipase)
- IL1A (interleukin 1 alpha)
- TLR4 (toll like receptor 4)
- SLC27A5 (solute carrier family 27 member 5)
- IL1RN (interleukin 1 receptor antagonist)
- CXCL8 (C-X-C motif chemokine ligand 8)
- IL1B (interleukin 1 beta)
- PARP9 (poly(ADP-ribose) polymerase family member 9)

Gene set: Protracted Bronchitis Caused By Bacterium
Link: https://www.disgenet.org/browser/0/1/0/C4543758
